Organism: Homo sapiens
Source: miEAA, SM2miR mature

microRNAs (1):
- hsa-miR-199a-5p

microRNA set: 3-nitropropionic acid (3-NPA)
